ONYCHODYSTROPHY, OSTEODYSTROPHY, IMPAIRED INTELLECTUAL DEVELOPMENT, AND SEIZURES SYNDROME
Rattus norvegicus, Rat Genome Database disease ontology annotations

This disease is an autosomal recessive syndromic developmental disorder characterized by global developmental delay with impaired intellectual development, dysmorphic facial features, and hypoplastic terminal phalanges and nails. Patients have seizures or tonic posturing. The disorder is associated with a defect in GPI anchoring of membrane-bound proteins.

Identifier: DOID:9001770
Synonyms: GLYCOSYLPHOSPHATIDYLINOSITOL BIOSYNTHESIS DEFECT 24; GPIBD24; OORS; OORS syndrome; PIGF-RELATED CONDITION
Parent terms: is a intellectual disability; is a epilepsy; is a Malformed Nails; is a Metabolic Bone Diseases; is a Glycosylphosphatidylinositol Deficiency
Evidence codes: ISO sequence orthology

Genes annotated directly (1):
- Pigf (phosphatidylinositol glycan anchor biosynthesis, class F): ISO from ClinVar; ISO from OMIM
